Organism: Mus musculus
Source: Alliance of Genome Resources disease annotations
Evidence codes: IEA electronic annotation

Associated genes (1):
- Elovl4 (ELOVL fatty acid elongase 4): implicated via orthology, IEA based on ELOVL4 (Hsa)

Disease: Stargardt disease 3
A stargardt disease that is characterized by macular pigmentary changes and yellow flecks and macular retinal pigment epithelium defects and has material basis in heterozygous mutation in the ELOVL4 gene on chromosome 6q14.
Identifier: DOID:0061238
Synonyms: Macular dystrophy, autosomal dominant, chromosome 6-linked,; Macular dystrophy with flecks, type 3; Stargardt-Like Macular Dystrophy, Autosomal Dominant; STGD3
Parent terms: is a Stargardt disease
